# nucleoside triphosphate adenylate kinase activity

Organism: Xenopus laevis
Source: Gene Ontology annotations
Aspect: molecular function
Evidence codes: IEA electronic annotation

Catalysis of the reaction: nucleoside triphosphate + AMP = nucleoside diphosphate + ADP.

Genes annotated directly: enables, IEA (4):
- ak3.L (adenylate kinase 3 L homeolog)
- ak3.S (adenylate kinase 3 S homeolog)
- ak4.L (adenylate kinase 4 L homeolog)
- ak4.S (adenylate kinase 4 S homeolog)

Identifier: GO:0046899
Synonyms: nucleoside triphosphate-adenosine monophosphate transphosphorylase activity; nucleoside-triphosphate-adenylate kinase activity
Parent terms: is a phosphotransferase activity, phosphate group as acceptor; is a nucleobase-containing compound kinase activity
